mRNA splicing
Homo sapiens, PANTHER Pathway, Enrichment Map gene sets

Identifier: P00058

Genes (6):
PRPF3, SNRNP40, SNRPA, SNRPB2, ZRSR2, ZRSR2P1
